TET1 (tet methylcytosine dioxygenase 1)
Homo sapiens, ChEA3 tissue library, ovary

Content: genes co-expressed with the factor in samples of this tissue

Co-expressed genes (300):
DNAH14, RP11-321E2.2, EFL1P1, CHD6, ALG10, PARG, CENPC, FANCM, CLASP2, HPSE2, ARID2, GJE1, AGAP12P, ZNF727, ARMC2, RALGAPA1, TRAV26-1, HELZ, SMG1P3, ANKRD36, BMS1P9, ATAD2B, RP11-157L3.9, LIPJ, RP11-439M15.1,
RP11-751L19.1, RP11-213G2.3, ZNF728, DDX43, PDS5B, DZIP3, UNC5D, MYCBP2, NUTM1, METTL15, WASHC2C, CFAP61, RP11-632K20.2, SLC5A4, MAP3K19, SMG1, WASHC2A, HNRNPA3P5, HNRNPA3P13, OR5H2, OR2L13, OR56B4, TENT5D, CNOT6L, SMG1P1,
AC009237.10, RP11-345J4.1, BRS3, RETNLB, SLC30A8, CHEK2P2, OR2L3, PKD2L1, NELL1, SPANXN2, C5orf47, TRIM49B, NXF5, GJA10, RP11-360D2.1, ERCC6, CIMIP6, UMOD, CNTN3, RGPD6, CEP97, CLRN1, SPATA22, RP11-578F21.6, OR7E37P,
POM121L2, CNTRL, GPX5, KIR2DP1, KIR2DL2, AL356053.1, AC108938.3, FRG2EP, PGLYRP3, NLGN1, ZNF285CP, HNRNPCL3, OR10D4P, TRIM43B, CHIA, OR56A5, SYCP2L, ZNF658B, C2CD5, OR6Y1, SMG1P2, LRGUK, OR7E145P, TAS2R50, GHRHR,
ZNF840P, DGKK, PSKH2, LRRC53, OR4K15, OR2L5, NPIPB1P, OR6N2, NXF4, TRIM49C, CTXN2, TPTE, OR14I1, C1orf94, WEE2, KIR3DL3, OR6P1, ANAPC1, OR1D5, MTCYBP3, SPO11, DEFB116, OR5AR1, OR51M1, CH17-262O2.2,
OR13D3P, GRXCR2, RP11-163O19.16, OR2L2, CATSPERE, OR4K2, OR2T27, RP11-585F1.6, NF1P7, ST13P12, KIR2DL3, OR13G1, RP11-166N6.1, SPATA19, STPG2, BTG4, DEFB108E, PLCH1, HTR1E, LCE6A, OR4N3P, MTND5P8, OR2J2, TRIM42, SEMG2,
KIR3DL2, GOT1L1, PZP2P, OR6C74, OR2T34, MEP1B, BMS1P11, DYNC2H1, ZNF734P, CH17-132F21.4, AC125634.1, SPAG11A, RP11-216M21.8, OR6M2P, FSBP, OR10J2P, TRIM51CP, SLC26A5, PRAMEF20, RP11-744H18.1, OR56B1, C1orf105, RP4-801G22.2, LINC03052, OR2M4,
RP11-119D9.4, OR4G2P, RP11-656G20.1, CILK1, OR6B1, SMR3B, CH17-262O2.1, TCP11X1, TCP11X2, HSF5, RP11-313I2.7, TPTE2P1, ZNG1E, DEFB119, PRAMEF15, OR2L6P, RP11-56P9.11, ZNF705CP, DEFB108B, OR4C4P, OR4K8P, CLEC4F, OCM2, OR52B1P, DNAH6,
OR2M2, PRAMEF22, SPDYE7P, ZNF658, IL9, OR2J3, OR10G3, CYP2A13, DNASE2B, DMXL1, RGS22, CTD-3187F8.12, NF1P10, OR2T1, IZUMO3, CTD-2132H18.5, CXorf51B, OR6K2, VWA8, DEFB107A, SMG1P5, ZNF733P, OR10H4, ADAD1, RP11-114H24.2,
ENTHD1, SLCO6A1, CFAP141, POTEB, CABS1, AF165138.7, OR51F1, OR9G3P, OR10A7, PLPPR1, FSHB, KIR2DL4, OR11K1P, DEFB104B, OR8H2, HSPD1P3, AC004980.8, DEFB110, OR1L8, NXPE1, PRAMEF31P, IL36B, DEFB104A, SMG1P6, LALBA,
KIR3DP1, OR1L1, TRIM64C, BPIFB6, OR1Q1, RP11-707M1.9, OR13F1, INTS4P2, KRTAP21-1, OR1D4, CTAGE1, SLC22A24, OR51F2, OR51K1P, OR5H7P, OCM, CLEC9A, DGAT2L6, OR2AK2, SPATA31A3, GABRR3, ZNF705EP, TRIM53CP, TARDBPP2, OR4D1,
OR1E2, CEP170P1, TRIM77BP, WDR49, AC005488.11, CR1L, PRAMEF10, GPR139, MUSK, BMS1P3, NHLH2, DEFB107B, AWAT1, ACCSL, UMODL1, SPAG17, OR5BS1, TTC23L, MS4A18, GOLGA8UP, BPIFC, SLC6A5, VWDE, AC079395.1, OR4X2
